Kinase: CAMK2A (calcium/calmodulin dependent protein kinase II alpha)
Organism: Homo sapiens
Source: KEA3, HIPPIE library
Content: binding partners from HIPPIE

Interacting proteins (92):
ACTN1, ACTN2, ACTN4, ADCY3, AKT1, ARL3, ARMC1, ATF1, ATP2A2, CALML3, CAMK2A, CAMK2B, CAMK2D, CAMK2G, CAMK2N2, CDCA8, CDK5R1, CDK5R2, CEBPB, CHAT, CHMP5, CREB1, CYLD, DAPK2, DBNL,
DCTN1, DCTN2, DGUOK, DLG1, DLG3, DNAAF2, EGFR, ETS1, FKBP8, GFAP, GIT1, GNAO1, GRIA4, GRIN1, GRIN2A, GRIN2B, GRM1, GRM5, HAX1, HDAC5, HNRNPK, HSF1, HSP90AA1, HSP90AB1, ITGA2B,
ITGB1BP1, ITPKA, JAK1, KCNC1, KRT18, LRRC7, MAP3K7, MAPK3, MAPT, MDM2, MPDZ, NBEAL2, NINL, NOS1, NOS3, NR2F6, NUFIP1, PARVB, PDC, PICALM, PLCB1, PLCB3, PLCG1, PLCG2, PPM1F,
PPP1CA, PPP1CB, PSMC5, PTTG1, RAD23A, RCHY1, RIMS1, RRP7A, SMAD2, SQSTM1, SRF, SSBP2, STAT1, TANC1, YWHAB, YWHAQ, ZMYM1
